Organism: Arabidopsis thaliana
Source: Gene Ontology annotations
Aspect: molecular function
Evidence codes: IBA biological aspect of ancestor; IDA direct assay; IEA electronic annotation; IMP mutant phenotype

Genes annotated directly (5):
- APT1: enables, IDA PMID:12010467; IDA PMID:23658065; IMP PMID:8696367; IEA; 1 more
- APT2: enables, IDA PMID:8696367; IEA; IBA
- APT3: enables, IDA PMID:12010467; IEA; IBA
- APT4: enables, IDA PMID:23658065; IEA; IBA
- APT5: enables, IDA PMID:23658065; IEA; IBA

GO term: adenine phosphoribosyltransferase activity
Catalysis of the reaction: AMP + diphosphate = adenine + 5-phospho-alpha-D-ribose 1-diphosphate.
Identifier: GO:0003999
Parent terms: is a purine phosphoribosyltransferase activity
